# glutamate receptor signaling pathway

Organism: Homo sapiens
Source: Harmonizome dataset GO Biological Process Annotations 2015
Set type: biological process

A series of molecular signals initiated by the binding of glutamate to a glutamate receptor on the surface of a target cell, and ending with regulation of a downstream cellular process, e.g. transcription. (Gene Ontology, GO_0007215)

Genes (39):
- GRIA3 (glutamate ionotropic receptor AMPA type subunit 3)
- GNAQ (G protein subunit alpha q)
- CDK5R1 (cyclin dependent kinase 5 regulatory subunit 1)
- GRM7 (glutamate metabotropic receptor 7)
- GRIN3A (glutamate ionotropic receptor NMDA type subunit 3A)
- GRIA2 (glutamate ionotropic receptor AMPA type subunit 2)
- GRIA4 (glutamate ionotropic receptor AMPA type subunit 4)
- GRM6 (glutamate metabotropic receptor 6)
- GRIN3B (glutamate ionotropic receptor NMDA type subunit 3B)
- GRID2 (glutamate ionotropic receptor delta type subunit 2)
- TRPM1 (transient receptor potential cation channel subfamily M member 1)
- APP (amyloid beta precursor protein)
- GRM1 (glutamate metabotropic receptor 1)
- PLCB1 (phospholipase C beta 1)
- GRIK2 (glutamate ionotropic receptor kainate type subunit 2)
- GRID1 (glutamate ionotropic receptor delta type subunit 1)
- GRM2 (glutamate metabotropic receptor 2)
- GRIN2A (glutamate ionotropic receptor NMDA type subunit 2A)
- GRIK5 (glutamate ionotropic receptor kainate type subunit 5)
- GRM4 (glutamate metabotropic receptor 4)
- CLN3 (CLN3 lysosomal/endosomal transmembrane protein, battenin)
- HOMER1 (homer scaffold protein 1)
- GRIN2B (glutamate ionotropic receptor NMDA type subunit 2B)
- GRIK1 (glutamate ionotropic receptor kainate type subunit 1)
- GRIA1 (glutamate ionotropic receptor AMPA type subunit 1)
- CPEB4 (cytoplasmic polyadenylation element binding protein 4)
- HOMER2 (homer scaffold protein 2)
- GRIK4 (glutamate ionotropic receptor kainate type subunit 4)
- GRIK3 (glutamate ionotropic receptor kainate type subunit 3)
- HOMER3 (homer scaffold protein 3)
- GRM5 (glutamate metabotropic receptor 5)
- PTK2B (protein tyrosine kinase 2 beta)
- GRIN2C (glutamate ionotropic receptor NMDA type subunit 2C)
- GRM8 (glutamate metabotropic receptor 8)
- ATP1A3 (ATPase Na+/K+ transporting subunit alpha 3)
- GRM3 (glutamate metabotropic receptor 3)
- SSTR1 (somatostatin receptor 1)
- GRIN2D (glutamate ionotropic receptor NMDA type subunit 2D)
- GRIN1 (glutamate ionotropic receptor NMDA type subunit 1)

Link: http://amigo.geneontology.org/amigo/term/GO:0007215
